kinase activity
Candida parapsilosis CDC317, Gene Ontology annotations

Catalysis of the transfer of a phosphate group, usually from ATP, to a substrate molecule.

Identifier: GO:0016301
Synonyms: phosphokinase activity
Parent terms: is a transferase activity, transferring phosphorus-containing groups
Child terms with annotated genes: lipid kinase activity (3); NAD+ kinase activity (1); dephospho-CoA kinase activity (1); protein kinase activity (96); pyridoxal kinase activity (2); carbohydrate kinase activity (7); amino acid kinase activity (1); nucleobase-containing compound kinase activity (4); inositol phosphate kinase activity (1)
Aspect: molecular function
Evidence codes: IEA electronic annotation

Genes annotated directly: enables, IEA (24):
ADO1, CPAR2_107410, CPAR2_202110, CPAR2_212780, CPAR2_301070, CPAR2_400050, CPAR2_400130, CPAR2_503630, CPAR2_807860, GAL1, GUT1, IPK2, KCS1, LCB4, MEC1, PIKA, PRO1, RBK1, STT4, TEL1, TOR1, URK1, VPS34, XKS1

Further genes annotated to more specific terms (113):
- CPAR2_407630 (uncharacterized protein)
- CPAR2_209220 (6-phosphofructo-2-kinase)
- CDC7 (serine/threonine protein kinase)
- CPAR2_205730 (fructose-2,6-bisphosphatase)
- AKL1 (serine/threonine protein kinase)
- FUN31 (serine/threonine protein kinase)
- CPAR2_502760 (putative dephospho-CoA kinase)
- STE11 (mitogen-activated protein kinase kinase kinase)
- RAD53 (serine/threonine/tyrosine protein kinase)
- POS5 (NADH kinase)
- CPAR2_103760 (serine/threonine protein kinase)
- CDC15 (serine/threonine protein kinase)
- ADK1 (adenylate kinase)
- AFL1 (inositol polyphosphate kinase)
- CPAR2_205070 (serine/threonine protein kinase)
- CPAR2_602210 (uncharacterized protein)
- CHK1 (Chk1p)
- IRE1 (bifunctional endoribonuclease/protein kinase)
- KIN2 (serine/threonine protein kinase)
- CPAR2_401830 (serine/threonine protein kinase)
- HOM6 (homoserine dehydrogenase)
- CPAR2_212980 (diacylglycerol kinase)
- MKK2 (mitogen-activated protein kinase kinase)
- GCN2 (serine/threonine-protein kinase)
- CPAR2_207040 (TFIIH complex serine/threonine-protein kinase subunit)
- YAK1 (serine/threonine protein kinase)
- CPAR2_404320 (casein kinase)
- CPAR2_107760 (protein kinase)
- RIO2 (protein kinase)
- SSK2 (mitogen-activated protein kinase kinase kinase)
- CPAR2_300080 (adenylate kinase)
- HST7 (mitogen-activated protein kinase kinase)
- CPAR2_405490 (ATP-binding response regulator)
- CBK1 (serine/threonine protein kinase)
- CDC28 (cyclin-dependent serine/threonine-protein kinase)
- YCK2 (serine/threonine protein kinase)
- CKA1 (casein kinase 2 catalytic subunit)
- RCK2 (serine/threonine protein kinase)
- FAB1 (1-phosphatidylinositol-3-phosphate 5-kinase)
- CPAR2_503310 (cleavage polyadenylation factor subunit)
- PBS2 (mitogen-activated protein kinase kinase)
- CPAR2_804940 (uncharacterized protein)
- CPAR2_108840 (putative serine/threonine protein kinase)
- CPAR2_301780 (putative protein kinase)
- CPAR2_211130 (GSK family serine/threonine-protein kinase)
- PKC1 (protein kinase C)
- SLN1 (Sln1p)
- CPAR2_405120 (cyclin-dependent serine/threonine protein kinase)
- CEK2 (Cek2p)
- CRK1 (cyclin-dependent serine/threonine protein kinase)
- CLA4 (serine/threonine protein kinase)
- CPAR2_212760 (non-specific serine/threonine protein kinase)
- CST20 (mitogen-activated protein kinase kinase kinase kinase)
- BUD16 (putative pyridoxal kinase)
- BCK1 (mitogen-activated protein kinase kinase kinase)
- MPS1 (serine/threonine/tyrosine protein kinase)
- GLK1 (glucokinase)
- CEK1 (mitogen-activated serine/threonine-protein kinase)
- YPD1 (Ypd1p)
- CPAR2_602630 (putative pyridoxal kinase)
- SNF1 (AMP-activated serine/threonine-protein kinase catalytic subunit)
- PKH3 (protein kinase)
- CPAR2_211240 (protein kinase)
- CPAR2_701900 (uncharacterized protein)
- HRR25 (serine/threonine protein kinase)
- CPAR2_803300 (protein kinase)
- SWE1 (tyrosine protein kinase)
- GIN4 (protein kinase)
- PAN3 (Pan3p)
- CPAR2_804100 (alpha-ketoacid dehydrogenase kinase family protein)
- NPR1 (serine/threonine protein kinase)
- HOG1 (mitogen-activated protein kinase)
- CPAR2_207170 (serine/threonine protein kinase)
- CPAR2_406290 (serine/threonine protein kinase)
- SSN3 (cyclin-dependent serine/threonine protein kinase)
- CKA2 (casein kinase 2 catalytic subunit)
- CPAR2_208870 (uncharacterized protein)
- CPAR2_301160 (uncharacterized protein)
- CPAR2_702870 (putative serine/threonine protein kinase)
- TPK1 (cAMP-dependent protein kinase catalytic subunit TPK1)
- URA6 (bifunctional uridylate/adenylate kinase)
- CPAR2_209330 (uncharacterized protein)
- SCH9 (serine/threonine protein kinase)
- PHO85 (cyclin-dependent serine/threonine-protein kinase)
- MSS4 (1-phosphatidylinositol-4-phosphate 5-kinase)
- CPAR2_405710 (putative serine/threonine protein kinase)
- MKC1 (mitogen-activated serine/threonine-protein kinase)
- ATG1 (serine/threonine protein kinase)
- IPL1 (aurora kinase)
- PRR2 (Prr2p)
- CPAR2_207500 (uncharacterized protein)
- TPK2 (cAMP-dependent protein kinase catalytic subunit)
- NIK1 (Nik1p)
- CMK2 (calmodulin-dependent protein kinase)
- HXK2 (hexokinase 2)
- CPAR2_302540 (serine/threonine protein kinase)
- CSK1 (mitogen-activated protein kinase)
- CPAR2_602180 (serine/threonine/tyrosine protein kinase)
- DBF2 (serine/threonine-protein kinase)
- HRK1 (putative serine/threonine protein kinase)
- CPAR2_502490 (serine/threonine protein kinase)
- CPAR2_801360 (protein kinase)
- VPS15 (ubiquitin-binding serine/threonine protein kinase)
- KNS1 (serine/threonine protein kinase)
- CPAR2_503020 (serine/threonine protein kinase)
- CMK1 (protein kinase)
- SHA3 (putative serine/threonine protein kinase)
- CPAR2_105560 (uncharacterized protein)
- KSP1 (putative serine/threonine protein kinase)
- PRK1 (serine/threonine protein kinase)
- CAK1 (cyclin-dependent protein kinase-activating kinase)
- KIN3 (serine/threonine protein kinase)
- CPAR2_106310 (bifunctional fructose-2,6-bisphosphate 2-phosphatase/6-phosphofructo-2-kinase)
